Organism: Homo sapiens
Source: LncTarD

Positively regulated targets (3):
- AP1S2 (adaptor related protein complex 1 subunit sigma 2): Melanoma, ceRNA(miR-204-5p), cell metastasis(+); PMID 31712557
- JAK: Cervical cancer, JAK/STAT3 signaling pathway(+);cell proliferation(+);cell migration(+);cell invasion(+);apoptosis process(-); PMID 30720156
- MECP2 (methyl-CpG binding protein 2): Lung adenocarcinoma, ceRNA(miR-185-3p), cell growth(+);cell proliferation(+);cell cycle(+); PMID 33937054

Negatively regulated targets (3):
- ABCC1 (ATP binding cassette subfamily C member 1 (ABCC1 blood group)): Breast cancer, ceRNA(miR-199a), chemoresistance(+); PMID 30001527
- CDX2 (caudal type homeobox 2): Breast cancer, DNA methylation, cell proliferation(+);cell migration(+);cell invasion(+);epithelial to mesenchymal transition(+);apoptosis process(-); PMID 30611858
- miR-216b-5p: Prostate cancer, sponge, chemoresistance(+); PMID 30462844

Regulator (lncRNA or gene): LINC00518 (long independently transcribed non-coding RNA 518)
